Organism: Mus musculus
Source: MSigDB 2026.2.Mm, Mammalian Phenotype Ontology

Members (10):
Bsg C1qtnf6 C3 Cfh Cfhr1 Cfi Colec11 Lyn Scgb1a1 Susd4

Gene list: MP_ABNORMAL_COMPLEMENT_PROTEIN_LEVEL
deviation from the normal levels, or accumulation of the proteins that act sequentially to allow for the direct killing of microbes, the disposal of immune complexes, and the regulation of other immune processes
Exact source: MP:0011566
